Organism: Homo sapiens
Source: Harmonizome dataset TISSUES Experimental Tissue Protein Expression Evidence Scores
Set type: tissue
Association: protein-tissue associations by integrating evidence from experimental studies
Measurement: association by data aggregation

Genes (498):
TG, MMP1, KRT7, PAX8, PTH, EEF1A1, ACTB, VIM, CD24, RPL14, IGHG1, RPL3, GPX3, ENO1, USP1, AFAP1, UBC, TOMM20, IARS1, HSP90AB1, IPO5, RPL23A, SQSTM1, HSPA5, TPO,
MT-ATP8, FOS, APMAP, PKM, SMARCA5, RPL4, ID2, ANXA1, HSPA1A, COL1A1, C3, ADGRG1, RPL10, HLA-B, FUS, APLP2, TPT1, NPM1, NUCLEOLIN, FN1, GRN, GNAS, P4HB, EEF2, RPS6,
GABARAP, ALDOA, APP, B2M, HLA-A, CSRP1, CD9, SLC25A3, CAPNS1, NT5C2, MDH1, COX4I1, CFL1, LDHB, AKT2, CRYAB, TRAP1, SRP14, TMT1A, ELMO1, CD164, AIG1, SLC26A7, GCDH, AKR1C3,
SLC26A4, CLU, CHAMP1, ACTG1, PDIA3, PDIA4, JUND, SARAF, RAMAC, PNMA6A, SEPTIN2, RPL41, QRICH1, IYD, PDIA6, RPS15A, PDZD9, S100A6, SLC3A2, EIF4G2, TACC2, RPL38, RPL39, RPL36, RPL34,
RPL35, RPL32, RPL30, ATF4, PLPP3, GAPDH, CD74, COPZ1, STX8, RPS3A, KIF23, PFDN5, DDOST, HMGN2, MDM2, CD63, ISCU, GANAB, RAB2A, GPI, BSG, SEC61B, RPL13A, HEXIM1, CHGA,
MSN, RPLP2, RPLP1, RPLP0, NUP210L, CCN2, MATR3, FCGBP, RPL27A, ATP1B1, SARS1, HERPUD1, TSC22D1, TSC22D3, PPP1R8, C16orf89, SCAF8, HEXA, ALYREF, TRAM1, TGFBI, YWHAZ, VDR, ATP6V0E1, GSN,
RNF187, CST3, CCND1, RPS27A, DYNLRB1, CCN1, TSPAN3, DSTN, HSP90AA1, HSPA9, HSPA8, HNRNPDL, PCCB, RBPMS, PABPC1, POLD1, ID4, ID3, ID1, DMKN, SERBP1, ELOB, DDX17, DAD1, NPIPB3,
COX8A, RPN1, RPN2, RPS4X, COL3A1, GTF2I, SF3B1, SF3B2, DUSP1, MYH9, WDR83OS, C1GALT1, GPX4, RCAN1, SND1, RPL10A, TFF3, RPL23, SLC25A6, USP48, RPS5, RPS3, RPS2, RPS9, RPS8,
RPL29, RPL28, RPL24, RPL27, RPL26, NDUFS5, RETSAT, RPS12, RPS11, RPS17, RPS16, RPS15, RPS14, RPS19, RPS18, EIF4A2, RAB11A, MRFAP1, SNX22, RPS13, COX7C, PSMA6, SRSF5, SRSF6, PLVAP,
NTRK2, AKAP1, RPL36A, SNRPN, HINT1, LIPG, ATP6AP2, TENT4A, PARK7, ATP1A1-AS1, AP2M1, RPL13, RPL18, RPL19, MORF4L2, SAT1, PLEKHA7, NDUFC2, SF3A1, C12orf57, FAU, HNRNPA2B1, PCBP2, RPL11, RPL17,
DAP, CSDE1, ARF1, ARF4, ACTA1, CKM, TMSB4XP8, PTP4A2, RPS26P6, MIR1244-1, CDK9, RPL15, SPARCL1, RPS23, CKAP5, TMED2, HNRNPK, HNRNPM, HNRNPC, CD59, SERINC1, OAZ1, KRAS, EEF1D, RPL8,
RPL9, CDH16, PGK1, SSR4, RPS20, RPS21, RPS28, RPS29, TMBIM6, TMBIM1, TMSB4X, COX6A1, HSD17B4, PEBP1, SNURF, SSR2, RPL6, RPL5, UBL5, FLNA, HDAC2, CTNNA1, CERS2, RAP1GAP, PTTG1IP,
ZC3H18, ERGIC3, PSAP, LRPAP1, IGFBP7, S100A13, S100A11, FTH1, ACO2, RPL7, ITM2B, KLF6, EDF1, FIS1, NOP53, PCP4, LAPTM4A, MAT2A, RACK1, FHL1, IGFBP4, RPS25, CALM2, BACC1, BEX3,
ACTN4, SERF2, TUBA1C, TUBA1B, CALR, TLE5, RGS5, UBA52, CTSB, CTSD, FTL, SAMD4B, MGP, RPL36AL, PECR, DDIT3, ATP5F1C, NPC2, PSMB4, SELENOF, MTCH1, MCL1, SORBS2, RPL17P9, RPL18A,
GLUL, NACA, EGR1, COL1A2, EPCAM, DNPEP, HOPX, RPL37A, OCIAD1, KIAA0753, COX6C, NUPR1, FOXE1, RPS26, DYNLL1, COPS5, UBTF, RPL7A, CNBP, YWHAE, RPSA2, PPIB, PPIA, TXNL1, MXRA7,
HNRNPL, GOLGB1, HLA-DQA1, XBP1, RPS24, IGFBP5, REEP5, ANXA5, RPL35A, CALD1, RAB7A, HNRNPH1, LPL, CD109, PLS3, SPARC, CIRBP, PDE8B, PRDX5, ANXA2, RBM8A, CHCHD2P9, PRKAR1A, TKT, SVIL,
BTF3, CCNI, GSTP1, HMGB1, EIF3H, EIF3K, EIF3L, EIF3M, EIF3E, PRDX3, PRDX1, RBM39, CYBRD1, HIC1, MYL6, ATP5MC2, ATP1A1, ZFAND3, HSP90B1, DIO1, DIO2, HBB, TMEM123, NDUFB2, VEGFA,
CNDP2, SORD, ALDH1A1, RHOA, PVALB, TSHR, TMED10, RBFOX2, C1orf35, RNASEK, SDC2, RPL37, RPL31, EIF1, CD81, TXNIP, CPE, CPQ, KRT17, KRT19, KRT18, CMTM2, HSPB1, FOSB, PDCD4,
HDLBP, ARFGEF2, TMEM59, ATP5F1E, ATP5F1B, ME2, SRRM2, H3-5, H3-3A, ATP5F1A, CITED2, MATN2, LMNA, ACADVL, MRPS27, MRPS22, ATP5PD, ATP5PO, MGST3, MGST1, MT1H, MT1F, MT1G, NAE1, WARS1,
FSTL1, UBB, KCNJ16, DAZAP2, H3-4, MMUT, LAMP1, MT1X, ATP5MF, SIL1, TMSB10, ATXN10, MYL12B, MYL12A, ECM1, NAP1L1, CANX, SKP1, SEC11A, TIMP3, DDX5, SLC7A2, ASAH1

Set: thyroid gland
A two-lobed endocrine gland found in all vertebrates, located in front of and on either side of the trachea in humans, and producing various hormones, such as triiodothyronine and calcitonin. (BRENDA Tissue and Enzyme Source Ontology, BTO_0001379)
